LEFLUNOMIDE
Homo sapiens, Probes & Drugs

Targets (34):
- AGTR1 (angiotensin II receptor type 1): biochemical pActivity 4.61
- AHR (aryl hydrocarbon receptor): agonist
- BLM (BLM RecQ like helicase): biochemical pActivity 4.55
- CCKBR (cholecystokinin B receptor): biochemical pActivity 4.75
- CHRM1 (cholinergic receptor muscarinic 1): biochemical pActivity 4.82
- CYP1A2 (cytochrome P450 family 1 subfamily A member 2): biochemical pActivity 7.2; cellular pActivity 6.3
- CYP2C19 (cytochrome P450 family 2 subfamily C member 19): biochemical pActivity 4.8
- CYP2C9 (cytochrome P450 family 2 subfamily C member 9): biochemical pActivity 4.5
- CYP3A4 (cytochrome P450 family 3 subfamily A member 4): biochemical pActivity 5.3
- DHODH (dihydroorotate dehydrogenase (quinone)): inhibitor; biochemical pActivity 4.89; drug target
- GMNN (geminin DNA replication inhibitor): biochemical pActivity 5.5
- HTR1A (5-hydroxytryptamine receptor 1A): cellular pActivity 4.42
- HTR2A (5-hydroxytryptamine receptor 2A): biochemical pActivity 5.43
- HTT (huntingtin): biochemical pActivity 6.5
- LMNA (lamin A/C): biochemical pActivity 6.67
- MAOA (monoamine oxidase A): biochemical pActivity 4.92; cellular pActivity 4.68
- MC4R (melanocortin 4 receptor): biochemical pActivity 4.6
- NPC1 (NPC intracellular cholesterol transporter 1): biochemical pActivity 6.0
- NPSR1 (neuropeptide S receptor 1): biochemical pActivity 7.1
- PFF0160C: inhibitor
- PHKA2 (phosphorylase kinase regulatory subunit alpha 2): biochemical pActivity 4.75
- PIM1 (Pim-1 proto-oncogene, serine/threonine kinase): cellular pActivity 4.54
- PIM3 (Pim-3 proto-oncogene, serine/threonine kinase): biochemical pActivity 4.69
- PMP22 (peripheral myelin protein 22): biochemical pActivity 4.42
- PTK2B (protein tyrosine kinase 2 beta): antagonist
- RAB9A (RAB9A, member RAS oncogene family): biochemical pActivity 5.99
- RORC (RAR related orphan receptor C): biochemical pActivity 4.45
- SLC29A1 (solute carrier family 29 member 1 (Augustine blood group)): biochemical pActivity 4.82
- SLC6A2 (solute carrier family 6 member 2): biochemical pActivity 5.07; cellular pActivity 5.34
- SLC6A3 (solute carrier family 6 member 3): biochemical pActivity 5.05; cellular pActivity 5.59
- SMN1 (survival of motor neuron 1, telomeric): biochemical pActivity 4.85
- THPO (thrombopoietin): biochemical pActivity 5.1
- THRB (thyroid hormone receptor beta): biochemical pActivity 4.35
- TP53 (tumor protein p53): biochemical pActivity 5.0
